SMARCC2 (SWI/SNF related BAF chromatin remodeling complex subunit C2) (part 1 of 2)
Homo sapiens, GTRD 20.06

Method: at least one ChIP-seq meta-cluster of the factor in the promoter, -1000 to +100 bp from the transcription start site

Bound genes (5452):
AP005432.2, CEP120, ZNF169, NABP2, TNFAIP1, NDUFA5, ATP6V1D, RACGAP1, DUSP14, RPL7AP82, CGAS, CORO7-PAM16, MIR3936, LSM14A, VPS9D1, AP002433.1, KDM4C, LOC124904546, LINC02209, LMBR1L, PDSS2, SNX1, AL137802.2, CCNB2, BSCL2,
ENSG00000280326, LOC105378482, TMEM217, ENSG00000266304, ENSG00000263370, PLXDC1, SLF1, C1QTNF6, EHBP1, POLR1HASP, IKZF4, LYRM1, ATP2B4, NALCN, POGZ, WDR35, SUPV3L1, IL1R1, BLOC1S2, PGK1, TMSB10, AC008667.4, LINC02274, PI4KB, KIF11,
MIR638, GP6, QTRT2, ENSG00000279539, SLC9D1, VDAC1P13, LAMTOR5-AS1, MKLN1, KRT16, NOL4L, CCDC146, TSPAN4, RSRC2, AC145207.1, ZNF460, RNF43, IRF3, TERF2, SUN1, SRSF10, AL357033.3, TM4SF1, ABRACL, PABPC1, CDK5RAP2,
RAB11B, SPIRE2, NADK2, NFE2, GPRC5A, LINC02615, RNFT2, ENSG00000228327, MRPS11, PDCD6IP, PIGV, ISOC2, TPM3, STX16-NPEPL1, ENSG00000255121, REDIC1, TAB3, HIST1H3C, C19orf53, ENSG00000262481, ELOA-AS1, AC126696.1, PHLDA3, PARD6B, WDR64,
DGKZ, CDK1, CXCL2, LOC100507250, DGAT1, AC116021.1, MEF2C, LIN37, NEMP1, ACOT13, TMEM37, TEX30, RPRD1B, AL359258.2, UBLCP1, HDAC11-AS1, CZIB-DT, ZCCHC17, PRMT1, SELENOT, C2CD3, ENSG00000237980, MRPS31P5, P3H1, DSN1,
TMEM198B, KBTBD6-DT, ANKRD24, ENSG00000250129, MAD1L1, FBXO22, SVIP, GDF9, DEPDC1-AS1, MIS18BP1, CIAPIN1, MIR6515, CXCL8, AC018653.1, ENSG00000251003, ABCG1, NRSN2, CENPH, SCARNA16, BLTP3B-DT, PNPLA1, ANKRD36C, NFATC3, PANK1, CACUL1,
ENSG00000249069, TLR1, GOSR2, C2CD5, CDKL1, SUGP2, RNASEH2C, TMEM144, STX1A, PDCD11, RSBN1L, BRWD1, PHIP, SEC63, BRAT1, ATXN2L, PURB, PLD3, FNDC11, AC009118.2, INPP5K, TRAJ23, MCCC1, TANK, AP005329.3,
ZNF436-AS1, STT3A, AC091133.3, SRRM2-AS1, DBIL5P, ENSG00000120709, PARGP1, RADIL, FGF1, CAPN10, PIGP, SLC4A1AP, UBR1, ITGB1BP1, PTOV1, ZNF32, AL031733.2, ZNF668, SETD1A, COG5, IFT70B, LINC02458, THAP7-AS1, HLCS, CENPE,
EGR1, LINC01409, SEPHS2, CFLAR-AS1, NRBF2, ENSG00000223734, RYR2, COXFA4, SPPL3, DNAJA2-DT, MRPL41, SH3D19, TAF13, PAQR4, ENSG00000279069, ENSG00000188365, WDR36, SYVN1, SETD2, ECH1, H3C9P, HSPA1L, TM4SF19-AS1, ENSG00000282024, SIRAL2,
WDHD1, FBXL14, ANKH, TMEM106B, TFIP11, SOS1, PARP16, ANKRD40CL, GOT1-DT, TRAJ7, DHX57, HEPH, GLIPR1L2, PMS2, ASGR1, IGF2BP2, NIPBL, SLC20A1, ENSG00000255507, CDR2-DT, FNDC3B, ENSG00000196295, SYS1-DBNDD2, AC114956.1, LOC124904917,
MIR130AHG, ENSG00000280987, AC008572.1, RABEP2, WDR45, C3, H2AC20, MBTPS2, ETV5, ACACB, ENSG00000237945, ENSG00000281039, BEND3, JPX, SH2D3A, ENSG00000247199, CPQ, CA13, NDUFB5, IRF9, FRMD6, SKIL, ENSG00000260342, ALDH6A1, OGFOD2,
AC090115.1, MED20, SEL1L, MIR587, MICAL3, TRIM46, GLG1, ENKUR, LRRC58, HOXB6, SESN2, TTC24, FAS, S100A14, RPS29, TMEM161B, SYNRG, USP30, RAB5IF, FUZ, FAM227A, PPIL3, IL6R, HOXC6, GPATCH2L,
LOC124903956, AAGAB, PPP1R3D, PKM, C12orf60, RAB11FIP1, H4C8, CEP128, TPR, TFR2, ANKDD1B, EPB41L4B, PRPF31, TSPAN31, SCAND3-AS1, RAI14, ENSG00000235586, AC098479.1, PCBP1-AS1, ANKRD55-AS1, SSBP2, AC009061.1, MEIG1, ENSG00000255254, ARHGEF2,
RPS27L, HLA-DMA, SNORA57, AC068724.1, ZMIZ1, MAGOH, TSNAX, CYB561D2, PDE4C, ZFYVE26, MYL12A, ADNP, AL022724.2, FKBP3, IL7R, LCMT2, CRIM1, DGKD, ZNF230, MAD2L1, TYK2, SEMA3C, KLHL7, AC002310.2, FSIP1,
LOC124901582, NUP188, ENSG00000224620, SERINC5, UFSP2, RPL7P30, SLC2A4RG, AL451085.1, NAA20, BRMS1L, ACOT8, POGLUT2, FTO, PLCXD2, CAMSAP2, COBLL1, COMMD5, AP001437.1, AHNAK, TIAL1, JPH2, ALG10B, CYP39A1, ENSG00000282996, ZBTB41,
AL355075.3, RAB18, AC010333.3, CCS, MIR3926-2, DAGLA, LOC100506405, HBP1, ENSG00000148362, PPIA, ABCC3, BTG3-AS1, TIMM17B, LMNB1, AL049775.2, CTU1, ATP6V0A1, RNF181, SPNS1, EED, STAP2, SLC4A2, MGRN1, CDC6, PC,
TTF2, MTIF2, HCG20, CA11, SLC35A3, TTBK1, ZGPAT, GLB1L2, SYS1, AL627171.1, UQCRH, AC131235.3, AC113331.1, ELK4, HACL1, ABCA7, SLC35H1, KLHL35, SLC39A8, BRPF1, STK32C, ZFR, KCNK1, DISP3, RRAGB,
FBXO38, NIP7, RSRP1, AL139246.4, GARRE1, ENSG00000255439, XDH, CDC73, TMEM156, NHSL3, ENSG00000259171, HOXA7, ELP3, TMEM183A, NT5DC3, EIF2S3, JTB, VPS37C, PLXNB1, SEC24A, LOC107984948, RNU6-1160P, ENSG00000279673, ENSG00000257221, NUP85,
CAMKK2, AC068473.5, CES3, ENSG00000278217, ESPL1, ODAD1, PDZD2, LINC01132, AC015849.2, CPT1C, AC091820.2, KHDC1, LINC02518, ITPRIPL2, KCNAB2, MYADM, PANK4, CCNB1IP1, ENSG00000278050, FERRY3, PTDSS2, AFMID, ZC3H11A, MAN1B1, EVI2B,
BTRC, TCAIM, AC135178.4, ALG1L1P, JMY, RIGI, GPANK1, LINC01526, EXO1, ENSG00000223745, DPP8, LRRC27, ATXN7L1, MFSD2B, NR2C2AP, DGAT2-DT, ZNF274, ITGB1, INTS13, NOP58, FKBP5, UAP1, AC080013.5, NDST1, SCAF11,
CBY1, AC008875.1, GTF3C4, ARPC4-TTLL3, HSPBAP1, RNF135, CEP57L1, RPS6KA1, BSDC1, ERCC6, CAPN1-AS1, AL357140.2, RANGAP1, FIS1, DAB2, SIRT6, FAM178B, BRSK1, HAUS5-DT, MADD, SIPA1L3, CHD9, ENSG00000137843, STRIP2, C8G,
CD68, ZNF780A, ABLIM1, GRAMD2B, ENSG00000266933, IFT52, Z98752.4, WDR27, H3-3A, EML1, AKT1S1, MAP3K9-DT, AHCY, CAPN2, STRADB, DDX59, LOC101928893, TUBB2A, ENSG00000239899, TJP1, SPACA9, TDG, SPATA2, CIAO2A, C6orf132,
STX3, RNU5B-1, STYX, WDR20, ARID1B, PRKAA2, ACOT2, ZNHIT1, OTULIN, NFIX, CTC1, AC012055.1, MIR1250, ATP6V1FP1, GALNS, HPD, ICE2, ENSG00000273812, CFAP43, UBB, LOC100287148, REL-DT, FASTKD1, TGFBR2, CDC26,
C1QTNF1, FBXO46, BECN1, KAZALD1, PDXK, PHACTR4, SMARCAL1, ZBED6, BUB3, POP1, EIF3A, PFDN6, ENSG00000256100, AC078929.1, MED23, ENSG00000139323, STOML1, ANO6, LINC01635, RBM12B-DT, YARS1, GAL3ST4, SERBP1, RCBTB1, ZFYVE1,
MOK, ZNF148, SLC22A4, AC034102.3, MORC2, AC010319.5, EEF1A1P45, TMEM161B-DT, AC051649.1, FAM76B, PAIP1, PLEKHA8P1, AC118754.2, PEG10, ENSG00000279422, N4BP1, FENDRR, INPP5B, EXD3, DCUN1D3, AC005789.1, DNAJC17, GTF3C1, PHGDH, KLHL18,
SLC61A1, CALM3, CTH, E2F3, RNU6-1, MEPCE, TMEM134, DNPEP-AS1, SPICP4, GORAB-AS1, LOC124900372, ARAF, ZNF821, GSDMD, ATP5F1B, LARS1, EAF2, SNAI3, KICS2, SMYD3, NDRG1, ZNF713, LINC02532, ESF1, LTA4H,
MAST2, PBRM1, HCG27, CEP63, WDR3, KAT14, ENSG00000272677, PPCDC, SCGB1A1, AGR2, RRP9, SNX21, ZBTB8A, MT-TD, ZIC2, HIRIP3, MYL12B, LPIN3, EEF1AKMT2, ENSG00000255234, POLR1H, ZNF165, LINC02944, L3HYPDH, PCSK4,
HIKESHI, FBXO11, CPNE2, TMEM11-DT, TRNAU1AP, ANAPC13, GTPBP3, TATDN3, ZBTB38, DYNLRB2, ENSG00000279988, EIF3B, RNU6-588P, DMPK, ECE1, GGCT, SPRYD3, EMSY-DT, ENDOG, Z99774.1, RPP40, YAF2, DMAP1, SLC25A20, NADK,
PAFAH1B3, LNCMB1, SVOP, ELN, CDR2, ENSG00000240050, SPRED2, CMC1, CDYL, TFDP2, PDIA5, ZNF446, ARHGAP12, WAS, ENSG00000249650, MBD3, ITGA7, MEGF9, ZDHHC5, ANKRD34A, ENSG00000268364, CAMKK1, ZC3H15, MRPS14, AKR1A1,
SPTBN2, CTNS, CORO7, POP7, NEDD4, HCG18, USP48, LARP1, PNISR, RNF212, EME1, RFC4, SIRT2, PRMT9, POLR3GL, SCRN3, CD3D, ENSG00000270136, EFEMP2, ZNF644, PARP3, DNAJC28, RC3H1-DT, RNF207, ELOC,
DDX1, ENSG00000230216, ENSG00000273184, CREB5, SCAMP4, GDF5, ABRAXAS2, RALBP1, EYS, NSMF, PTPN12, ZDHHC7, RNASE4, MIR3649, MTMR4, ARFRP1, LSM4, TMEM263, CTR9, KMT2E, MTPAP, STXBP1, PPP1R7, SEC24D, DCTN5,
ENSG00000283299, DDX18, DENND6A-DT, RICTOR, CFAP161, AC010504.1, TCIRG1, LTBR, HPS3, SLC25A11, ZNF775, HOXA5, HS2ST1, PI16, AC007405.3, MTCH1, PTCD2, NKIRAS1, BKGD, ATPAF2, H2BC26, PIK3R1, MDP1, PIP4P2, RPGRIP1L,
ENSG00000261067, GCSH, DDX55, TTC31, RPIA, C14orf119, SUPT7L, AC020934.2, LCORL, LAMP1, LNX2, ENSG00000260430, ZNF843, SDCBP2, TBK1, CRYZ, VASP, ENSG00000273654, PSMC3IP, ACYP1, GRSF1, PLAAT5, ERVK3-1, CSKMT, AC005703.2,
ENSG00000279368, DSE, NFKBIB, ENSG00000268173, ARID4A, TPBG, ENSG00000273345, PTPN14, VEZF1, ENSG00000278334, CCND3, ZNF202, ENSG00000273062, CYP1A1, RNF169, SHANK2, SNAPC5, ENSG00000258404, RPAP1, SLC38A6, CHD9NB, SCAMP2, ENSG00000261242, DIPK2A, EP300-AS1,
ENSG00000273297, CCDC126, TNS2, ENSG00000267751, MNAT1, ENSG00000261304, VEPH1, TAF1A-AS1, LOC124901405, CNTRL, METTL26, ENSG00000140650, NAA25, CEP350, RIOK2, CDKL3, INVS, TPX2, NEURL2, HSPA1A, SGTA, AC114271.1, NDEL1, IRF2BP1, ENSG00000236021,
GUSB, EHD1, SLIRP, ENSG00000237301, SACK1F, HEXA, CTNNA2, USP4, ENSG00000262304, RIMOC1, TDH, THAP5, ENSG00000258568, HSD3B7, ZFAND2B, ACTA2, LDAH, ENSG00000126861, RPL6, PPT2-EGFL8, ACVR1B, ODF2L, DCAKD, ABCC5-AS1, MDH1,
PARN, LINC00466, MEGF11, AC027117.1, AL020997.2, SCAT2, DTX4, LINC01778, SMU1, HELQ, H6PD, RNY4, UBE2R2, NFE2L2, ARL4A, SNX24, ARMC9, TCHP, ENSG00000263020, PKMYT1, SREK1IP1, PACC1, CD44-DT, ENSG00000268744, HNRNPU,
TCEA1, LMNA, GINS2, AC127024.2, CDK5, ERVE-5, SPI1, GLMN, BAX, ENSG00000254678, AC069213.1, UBE2Q1, ENSG00000280440, AC023509.3, RNASE11, ENSG00000257065, XPO6, AC008443.4, GNB5, ENSG00000283321, IBTK, RNVU1-15, SLC45A4, TGFB1I1, FHL1P1,
CEP83, HERC1, MTHFR, CKS2, TAF12, RAD23B, PRR11, ANKRD52, ATR, CCNC, AP1M2, CHIT1, MIR579, CCT4, AC026785.3, FNBP4, POR, SNX16, DHRS3, PPP3CC, B4GAT1, SHKBP1, TSC2, HPS1, TIPARP,
UBAC2, PDE6D, AF127936.1, GPR176-DT, ENSG00000283549, ENSG00000188002, GNG3, SCAF1, RRAGC-DT, BLVRB, DLGAP5, LRRC37A3, SYNGR2, SMPD2, NPAT, RPL23, AC087749.2, RHBDF1, PTGFR, ENSG00000260565, PRKD2, AP3S1, SNUPN, YY1AP1, PCDH1,
TBL1XR1, IQCK, KATNAL1, TTC13, GALE, RTN2, AQP10, LIG4, RPF2, OSBPL7, NFKBIL1, RAD51B, THOC5, ENSG00000151327, TAF1A, PITPNC1, ENSG00000234509, PHLDB2, ACAD10, AC074327.1, GLA, AC135048.3, SIRT5, ZSWIM7, CDKAL1,
MTCH2, SAPCD2, AC008686.1, ATE1, MPIG6B, PTCH2, SHISA5, ENSG00000248861, WARS1, ENSG00000260650, LRRC28, HEMGN, RN7SL525P, FBXL19, AL031710.2, FKBP9, ADGRV1, PCK2, PEX3, FAAP20, SYF2, SNX15, FARP1, ZBTB26, ENSG00000224032,
AC114489.1, ATP6V1G2-DDX39B, NDUFB8, CCNT2, PNPLA7, SLC2A6, FPGT, WSB2, XRRA1, IMMP2L, MAPK6-DT, HIGD2B, C11orf21, KDM4B, PANK3, ATP6AP2, ATAD3B, KCNK5, PTPN22, RTL8A, RELB, NEK7, CLEC4OP, IP6K1, UQCR10,
DNAJB12, C17orf58, EIF3F, DDX47, SLC35A5, TRANK1, MISP, LINC01411, ANKRD40, PRR13, AC091965.1, PGP, STK36, PARP6, FLYWCH2, PHF1, AC012313.9, SEPHS1, ACOT7, AF107885.2, NPRL2, UBN2, PAFAH2, ASF1B, DPP7,
PLEKHJ1, RNU6-218P, MIR551B, GDF11, TCEANC2, TGILR, ZSWIM8, ARHGAP10, DLST, KIAA0319L, UQCR11, ZFYVE19, ANKRD54, WDR31, TAF8, RNF125, LINC00996, DDX6, WDR89, HES4, DGAT2, IBA57, ZNF473, AMOTL2, SREBF2,
MFAP5, SEC62, PHKA2, PURG, ENSG00000257129, ENSG00000273331, ENSG00000279584, TNFSF10, MIR3646, AL360182.2, BX323046.1, ENSG00000277427, FBXO45, SPTAN1, TRG-AS1, SHPK, ZSWIM3, MAP3K6, AC004832.4, TEX261, MED28-DT, NOSIP, CYCS, ENSG00000257155, KIZ,
ZNF674, SLC11A2, MAT2A, MED11, VIPAS39, TSLIG1, PRR5, PCTP, HID1, H2AC8, WNK1, METTL9, RPS15A, OMA1, AC005828.4, DTNA, ENSG00000254979, KPNA6, ENSG00000124593, SLC26A2, MRPL55, BBX, THAP8, ENSG00000272195, PRECSIT,
PPIC, TMEM69, EEF1G, MIR4766, ZCCHC8, IL18RAP, RPS2P36, MTOR, RNU5A-1, SLC27A2, UPF3A, GOLIM4, UBE2D2, GATA3-AS1, TAX1BP1, ICMT-DT, HELLS, HELZ, ENSG00000279744, BAZ2A, GUSBP1, PNN, TRAF4, VAC14, CCDC88A,
CAV2-DT, TMCC2, ENSG00000198948, NQO2-AS1, HMGB3P22, UNK, CZIB, ATXN10, PRPF40B, NXN, RFC2, ARV1, ENSG00000282501, CALD1, STX5, MIR4252, NDUFA2, AP001267.4, ZNF384, AFF4, TEN1-CDK3, OXA1L-DT, SNORD59A, AL583722.1, HIPK3,
ATG3, APBB3, NAPA, LUCAT1, MANBAL, NEDD4L, FKBP8, ADK, TRPV3, H2AZ2-DT, NTHL1, PLAAT2, ENSG00000244301, CTSC, ALKBH8, MS4A6A, TIRAP-AS1, CENPL, CEP78, PFDN4, DLGAP1-AS6, LRRC36, ATP6V0E1, AC083880.1, WFDC3,
COPS7B, FUT8, RSRC1, CCRL2, KYAT3, RAB34, ZNF800, SNX30-DT, PSMA5, NOS3, TSACC, MCRS1, CYB5B, STXBP4, TOR1B, KRR1, CHMP4B, PPP6C, LIN52, ENSG00000236269, AL137798.1, KIF3B, CLIP4, ENSG00000256377, ZNF37BP,
UMAD1, PRDM10-DT, CIDECP1, AP3B1, PARP2, WDR35-DT, RCN2, DNAJC8, ALKBH1, MRPS27, ENSG00000228144, UBC, DNASE1L3, ENSG00000260927, DNM2, ENSG00000231471, ITGB8, SUMO2, GFOD2, DCLRE1C, DNM3, YWHAZ, SSR4P1, VTI1A, AC092800.1,
CRBN, SNX12, DRC9, TRIM26, ENSG00000228624, MDC1, BIRC5, SCAF4, CWC27, TSPAN1, AL353771.1, AADACP1, CYBC1, ENSG00000197536, PAWR, CENPP, FAM174B, CALCOCO1, ANKRD33B, LOH12CR2, FAM120AOS, ENSG00000267147, DIMT1, SLC38A2, SOD1,
ENSG00000273015, MINDY1, RDH10-AS1, ATP6V1G1, KAT5, NFE4, WDR4, AL031432.3, ZNF410, ENSG00000244619, ATP6V0D1, ZNF706, CELSR1, MYO6, TMEM260, ELAVL1, MS4A6E, NPHP4, MORN5, GPAM, MFSD12, PSMD7-DT, VLDLR-AS1, RNF167, ENSG00000206828,
ADCY7, AKT3, PPCS, H2BC21, ENSG00000230021, ENSG00000279565, SCFD1, AC084398.2, COX7C, LINC00964, DPY19L1, NOB1, ZBED3, DPCD, RABAC1, ENSG00000256966, MITD1, LOC101927609, ORC1, GYPB, PGC, ENSG00000224897, VPS26A, FAM120A, GTF2H3,
ELP1, CDON, ROPN1L, TM2D1, PHF23, ARMH3, FCHO1, EMP3, ORMDL2, PPIB, NBR2, TIMELESS, VAMP4, LRWD1, SEPTIN7, ATP5MC1, PREP, STMN3, JPT1, UBR4, PAXIP1-DT, AHI1, ILRUN, CLPTM1L, ENTPD7,
SP2, TNS4, RPA2, KCTD2, ENSG00000269859, MYB, RAB11A, KLRK1-AS1, WBP11, DNM1L, DHRS9, OSGEP, UBE2E2, ENSG00000228626, ZNF181, ENSG00000253582, DHX30, ENSG00000279126, OSER1-DT, NTRAS, HAUS8, ADAMTS6, DUT, DNAJC18, CDK5RAP3,
UPP1, KATNB1, IGF1R, SLC9A6, SSH3, TMEM115, DHX15, NMNAT1, GCNT2, HMGN2, MRPS16, RN7SKP276, IL40, KIF22, EGLN3, GNL2, AL022157.1, SOCS3-DT, B3GAT3, RIMKLB, SEC61G-DT, LRP4-AS1, FAM228B, ACOX1, DHX35,
AC010894.3, SMG7, SLC20A2, STPG1, AFF4-DT, USP40, SNORD60, ENSG00000272647, ATF6-DT, ZFHX3-AS1, AP005432.1, PTPN1, FAM3C, AC005696.1, ANKRD1, EIPR1, MASP1, TUBA1C, ENSG00000225506, PAXBP1, ZNF408, RORC, PGM1, LINC02226, ENSG00000280247,
ARID1A, TMEM256, NFIA, TMEM18, IGF2BP3, LOC124904686, CTNNBIP1, PDCD6, WASHC2C, ALDH1A2, GTF2H4, CCNI, TBCCD1, MYORG, KRCC1, BLM, FBXO48, ZNF852, ENSG00000263809, EDC3, SH3RF2, RNA5SP96, NEPRO-AS1, ENSG00000221514, TBC1D13,
SMARCC1, AL118558.3, PLEKHH1, ACRBP, ENSG00000227702, PSME2, ENSG00000248884, RNA5SP89, TAP1, SLC39A1, IL5, E2F6, TOR2A, ZNF438, SCAMP1, PGBD2, EFCAB5, TMEM165, ALG10, GPATCH8, UROD, ABCA10, KRABD2, FOXP4, KLHL27,
ENSG00000275348, RPL10, MRPL27, BTD, LOC124904039, GATAD2B, ENSG00000267786, MPND, HYAL1, MOSPD3, SERPINB1, MPDU1, FBXO15, MPI, PHPT1, ADAM17, RBM3, UFD1, AC022509.3, ENSG00000261071, PURPL, TRIP10, BRAP, NUP107, GLCCI1,
LINC02453, ENSG00000260219, MFSD1, SLC25A36, WDR19, MIR99AHG, NMT1, ENSG00000278144, MATCAP1, LETMD1, MTMR10, SYCE2, SHTN1, CECR2, TLNRD1, PARVA, STAT5B, RHEB, TSTD3, USP32, RTEL1-TNFRSF6B, IK, ZNF771, BMPR1A, RGMB,
AC018761.2, ENSG00000228917, GPR183, ZNF420, BCL7B, CENPQ, TADA2A, GOSR1, TARS1, VWA7, MEF2A, NTS, EMSY, HYAL2, ZNF749, MIR4727, HP1BP3, NMRAL1, ENSG00000249572, TOGARAM1, MTMR9LP, METTL1, SEZ6L2, TAT-AS1, NMD3,
PRC1, LOC101927661, ENSG00000171570, AP1S2, PPWD1, ASB9, ASCC2, LOC100130612, NEK8, ENSG00000259722, HTRA2, STK25, ENSG00000259315, RPL27A, GNA13, DDX56, CEP290, ZNF565, SLC5A6, LINC01278, LMTK1, NPC2, OPLAH, SNHG1, NT5DC2,
ATP6V1C1, WSB1, SGCE, ADGRL1, UBE4A, LINC01684, ENSG00000237352, USP15, AC106028.4, FAM76A, DCST2, ELAPOR1, MIR7-3, SHF, ENSG00000236200, TMED9, PPM1N, XPO1, PRCP, ARSK, MRPL53, SCAND3, SHARPIN, DBNL, ENSG00000272869,
TRIM23, DNLZ, TBX6, C12orf43, ATG5, MIR4512, WDR5B, WDR47, ZNF888, ENSG00000267334, ST6GALNAC1, ZBTB35, CFD, AC012676.3, TTYH2, RHOBTB3, ENSG00000271200, SOX6, HOXA11, ATP8B3, AC011990.1, LOC101928093, CAPN1, CHRNA5, GARNL3,
CLEC16A, LMTK3, ZNF672, ENSG00000277142, KCTD19, FNBP1, SGO1, CCDC18, TICRR, SKIC3, SMKR1, FTX, AC020900.1, TRAIP, ENSG00000235944, ENSG00000259467, NREP, INTS4, EP400P1, NR4A1, ASCC1, PRPSAP1, BORCS5, ZNF318, TIMM8B,
TBX1, SLC36A1, ENSG00000273299, CCNL1, POLD1, ENSG00000185168, OSTF1, UNC79, POC1A, KDM4A, ZNF764, PTMS, PLEKHA7, AL136982.7, SLC35G2, COL7A1, SRSF2, PNRC1, GYPE, CCPG1, FGF18, ENPP3, GLI3, TDRKH, PPP1R37,
NCDN, ZXDC, C1orf226, ENSG00000215067, SNRPG, FADD, DYRK1B, LIN28B, ABT1, SLC35B3, AC068790.3, HSPA9, ADNP2, MYO3B-AS1, CSRNP2, FLT3LG, SH3BP5L, TELO2, GRN, TENT2, AL359711.2, TTLL3, LDLRAP1, HSPA13, HMG20A,
ASCC3, ABHD14A, SLC51B, ENSG00000262583, AL356441.1, ATG101, BCAT1, ERI2, TRIM38, ATXN1, ENSG00000257433, SFSWAP, MLF2, NDUFV2-AS1, PAPOLA, AC096920.1, TXLNG, WDPCP, GLYR1, RNA5SP324, ALG8, ENSG00000269388, ENSG00000259060, PIK3AP1, RUNX1T1,
CHILL1, RBL1, PUM1, CHM, HDDC2, ANK1, CCNO, ENSG00000272888, COQ9, MIEF1, DVL2, ARHGEF7, LSM8, KHSRP, ENSG00000229388, ZNF641, ASNSD1, TFEB, NCOA6, ENSG00000260352, ENSG00000280211, LOC124909425, UST, TAF11, IPO4,
FAM216A, AC108134.2, TOM1L1, ZNF335, AC106028.5, ENSG00000275784, SLC7A6OS, EIF1B, ACTR3C, KIF13A, ECHS1, CPT2, PSMD7, TMEM116, STXBP3, SLC39A9, LINC00513, H2BC15, ENSG00000243024, PRSS33, OXCT1, ZAR1L, MZF1, RAD51-AS1, CDC40,
ALG5, OXR1, RXFP4, TRIM31, OSBPL9, NOCT, TXNRD1, ENSG00000279320, RBPJ, GLT8D2, TESPA1, MIX23, FBXO3, SCRN2, ENSG00000231747, CALM2, BIRC2, GMNN, UBE2D4, ENSG00000258658, MTCP1, ENSG00000261717, LINC03014, OSCP1, TEX9,
ENSG00000267174, EIF4G1, HNRNPAB, GCH1, TK2, GNB2, ELP6, HAGHL, BACH2, STK40, UBE2O, PBX1, WWP1-AS1, VTRNA1-3, ENSG00000267059, CLMP, ENSG00000245322, MRPS18C, ENSG00000258082, BCL2L2, BIVM, ZNF133, TBCB, SULT2B1, RHOC,
GOLT1B, NEK2-DT, OSBPL8, ENSG00000258704, ATP5MF, TEPSIN, LPXN, HNRNPD, DEPDC5, RABL3, MAP2K5, ENSG00000237947, CARD6, UBAP2L, MED28, CRPPA-AS1, AL109811.4, C19orf38, NIBAN1, RAD54B, CHAF1B, SNTB2, FAM193B, COQ8B, STAU2,
UBE2S, ANKRD9, SMC3, STAT3, SNORD118, WBP2, AL360268.1, SPACA5, TMED1, ENSG00000276991, GOLGB1, BRCA2, TGIF2, RALGDS, TMEM109, KHDRBS1, IPO11, ENSG00000258689, DNAH11, CLSTN1, ENSG00000145979, HSP90AA1, ASTE1, TARBP2, IKBKG,
TLL2, NDC80, ENSG00000261427, HNRNPF, PRMT7, ENSG00000267002, BBOF1, IFIT2, ENSG00000253552, AC023389.1, ENSG00000250629, MYO10, MARCHF6-DT, ARPC5L, TM4SF19, GCNT3, CDC45, CSMD1, ENSA, UCP2, PTPN4, ENSG00000244879, CNIH4, SAMD4B, ATM,
PNPLA6, MIA2-AS1, LINC02288, WDR11, NR1D1, ENSG00000259265, KANTR, BZW1, FRA10AC1, ENSG00000238287, UVRAG, SPRY2, HMBOX1, LOC101928450, AC100847.1, SUCO, AVEN, CFAP263, ENSG00000233937, GFM1, ARL6IP6, GVQW3, OOSP1P1, CNOT1, LOC646012,
HPS5, ZNF37A, AC112907.1, NECTIN2, ENSG00000279840, USP35, LOC100421402, C12orf76, AHCYL2, PLS1, C1QL1, ALKBH2, AC010761.5, DYRK1A, TSPAN19, ZNHIT2, EHD4, ENSG00000141979, FANCA, TTC14, ENSG00000248121, CELA2A, CFAP99, AC009093.4, COPS2,
ARHGAP31-AS1, KLKP1, PLAAT3, EIF4A2, CPSF7, ZCRB1, LOC124903523, PIK3R3, ENSG00000275693, MYO9B, TPM4, PAF1, SNORA17A, PIMREG, ENSG00000271779, NAA10, ENSG00000263212, WDR12, NR1H3, MTMR14, ZNF276, ITSN1, CHRNB1, OTUD7B, TCP11L2,
IST1, ENSG00000255517, RNU6-993P, LRFN4, RNASEH1, RRM2B, UTP20, ENSG00000273154, FAM111A, RASGRP2, IMP3, DNM1, TAF4, OSGEPL1, CYTH1, C19orf47, TGIF1, LOC105372705, HESX1, FMN1, DONSON, ACTMAP, ALDOA, CHCT1, CHP1,
PSMB5, RUNDC1, ENSG00000234703, SCG3, KCTD21, GAPVD1, PA2G4, ENSG00000224157, HYCC1, DNAJB4, MAD2L1BP, ENSG00000239332, KRT18, PKLR, ZNF263, ITK, TSNAX-DT, AP2B1, FZD1, UBAC2-AS1, NKIRAS2, BRD9P1, GLOD4, AHSA1, PDCD10,
LPAR1, FHAD1, RNPC3-DT, STN1, TSC22D3, TMOD1, DLD, ZNF865, SNHG20, PDK4, HIF1A, PRKCE, LRIG2-DT, RNU6-1039P, UBR3, CRB1, RPA3, C4orf33, ATXN2, DNASE1L1, TIPIN, FHIP1A, MAGI3, RIOK3, METTL13,
FBXO17, RNF10, FAM135A, NT5DC1, PIK3R2, PTRH2, ENSG00000255606, MYO18A, RPH3AL, TNK2, WWTR1, CAPS2, ACP6, BBS4, VRK1, COX15, SPIRE1, KCNQ2, RTKN, SEC11A, GLB1, YIF1A, SNORA74D, GEMIN6, CDK4,
TTPAL, PSMA2, NDUFV3, PPRC1, NDST2, CDC25C, MIR1208, PSMB10, PACSIN3, USP20, ZNF747, GYS1, LMAN1L, MLH1, PCED1A, MAFK, PQBP1, HOXC9, NDUFS6, MIR4706, ENSG00000261821, MARF1, MCRIP1, DFFA, SARS2,
SNX29, MIR7155, PTGES3, AC004895.1, GNAI3, RAE1, ENSG00000203497, KIF18B, POLR2M, CDHR3, TMEM70, RASSF9, MYL12-AS1, PSMC3, HCFC1R1, HCN3, WASF2, LOC105370532, TJP3, GRIPAP1, MIR7-3HG, PLEKHA6, FEN1, RNU6ATAC, PCYT1A,
POLR1A, FBXO9, ITGAV, AC104123.1, RRAS, KIAA0825, JOSD1, SF3A2, RAB3GAP2, AC132872.1, RFC1, AC115102.1, SPRING1, ENSG00000246334, ARL6, NSUN6, DRC10, AAMP, AC134043.2, NCOA3, ZSCAN22, AC093766.1, INTS5, TLX3, MTF1,
ENSG00000267268, AKIRIN2, TNS2-AS1, PEX11B, DBP, IRAG1-AS1, MAP2K1, LINC01433, SNRNP25, TRIM37, FAM107B, STAMBPL1, PPP4R3B-DT, MAPK13, TRAPPC9, CREBL2, CNOT6, CD22, RAB29, AC022509.4, ADI1, NUCB1, ASNS, SHD, ZNF200,
MALAT1, HDAC11, MT-CO2, NELFB, AC074044.1, LOX, AL645608.8, AC012615.1, MCCC2, PLAT, ENSG00000144785, H2AZ2, ENSG00000255835, EBP, TOMM20L, C1orf159, MRTFA, BANP, APLF, CENPBD1P, GET1, DYNLRB1, TULP3, CLPB, LSP1,
AC005523.1, ENSG00000204709, CNOT8, TMEM219, CAV1, PBK, USP3, AC026202.3, ENSG00000260170, CD59, NOP10, SLC9A1, ENSG00000225806, PITHD1, ATG12, UGP2, NR2F2, VRK2, AC123595.2, PPP1R36, RNASEK, OTX1, RBM6, FOXP4-AS1, TOB1-AS1,
IGHMBP2, ZNF225, GRAMD1A, TAFA2, MIDEAS, LINC02958, CMBL, ENSG00000256591, CDK19, CA5BP1, DEPDC7, CNPY2, RUBCN, NHS, MCRIP2, APOM, RNF13, ID3, NCOA4, ENSG00000279884, CENPK, VPS50, MRPS23, LIPA, GNG12-AS1,
EGFL7, NRP1, TMEM105, TIMM22, PPBPP2, URGCP, COPG1, ZNF598, L3MBTL1, PRADC1, CENPA, COQ5, SET, LINC02901, CCR5AS, BRD7, RPS26, RBM19, AP001062.2, TTLL1, NAA50, ANKRD17-DT, AC027031.2, MCOLN1, SCLT1,
ENSG00000151067, SENP1, ENSG00000259238, DAP3, UBE2T, JRK, PDE5A, GJC1, ZNF605, ADGRG1, LEO1, ENSG00000267321, RNU6-800P, RALGAPB, ZFC3H1, SRRM1, GPNMB, WDR5, EEF1AKMT3, ARHGEF6, OXA1L, ENSG00000273961, GNL3L, STAG1, GINM1,
PSMD9, NME1, JOSD2, AC138207.4, SPA17, SHC1, SMIM2-AS1, KASH5, WNK4, FHL1, ENSG00000234535, VPS11, RPS13, MAU2, SLC33A1, ESRRA, ENSG00000177738, ERMARD, PCM1, RPS14, COPA, TSKU, NGDN, ENSG00000230955, AL353708.1,
ZNF445, VPS72, ARAP3, ELP5, SSR2, DSTYK, CREB3L4, C6orf120, SPMIP8, TARDBP, CCDC142, EEF1D, ZC3H12A, ARHGAP1, DRAM2, NEK2, GIPC2, ARL2-SNX15, CBX5, MEX3C, FOSL2, TDRD3, TBC1D32, LOC105372480, DENR,
ENSG00000229389, DDX54, PBLD, TCTN1, GGA3, AKTIP, AC013565.3, RNPC3, SF3B3, DZIP3, ENSG00000280426, PRRC2A, TMEM79, ENSG00000248101, MDH2, NUDT2, NUP43, NDC1, DLG2, YWHAE, NMRK1, SPINK4, ENSG00000184220, ZNF385A, PPT1,
CTDNEP1, THYN1, DNTTIP1, TLE2, KANK3, ECI2-DT, ATP5F1A, AC026124.2, BCAR3, ILF3-DT, MYO1B, EPHB4, DTX3L, RPL7P25, GTF2H1, NCAPD2, SACM1L, MSH2, AVPI1, ABCC11, USP39, DDX5, MARCHF6, CCDC77, KRTAP2-4,
CSNK1G2, RPSA, FAM227B, LINC02709, ENSG00000274430, ADGRG3, ARL2, ING1, VPS52, LINC03015, PPP1R27, CFAP276, MARCHF8, TRPV2, ATF5, CTTNBP2, POLR2I, NCSTN, ENSG00000278013, ZCWPW1, SLC2A14, MOV10, MYBPC1, UBE3D, FANCB,
FCHSD2, RNF157, HOMER2, ENSG00000237525, ENSG00000204055, AC015726.1, KDM5A, ELMOD3, TENT4A, SNHG21, LINC02868, IQCB1, GPHN, MGA, MIPOL1, PRUNE1, NKAIN1, DNMT1, PPP1R12A-AS1, EPM2AIP1, MT-CO3, PGM2L1, LOC105374308, ALDOC, RAD52,
ENSG00000231881, SERINC4, SMURF2, MOCS3, FRAT2, HSP90AB1, MTMR11, CLIP1, CRAT, SPAG4, CIP2A, ENSG00000259242, PPP1R15A, AP001160.2, ARSJ, MEAF6, FAM43A, FAHD1, SLC30A5, KMT2D, JRKL, NME1-NME2, CCDC90B, GALT, LRPPRC,
AP3B2, ENSG00000223721, AC140725.1, PTGR1, NEDD8, ENSG00000250938, TTK, ENSG00000261431, SNORD15A, INTS3, AL161937.1, HROB, CLNS1A, ATP2A3, ENSG00000259215, DPP3, PTK2, DNHD1, RPL38, ZNF688, PRAG1, RPS12, TATDN1, ENSG00000275011, ENSG00000270775,
STAU1, SLC12A6, HPSE, ERP29, ITGB5, RALY, ELF1, TKFC, ANP32E, UQCC3, ENSG00000227540, PPFIA1, CCDC117, DCP1A, INSIG1, ZNF740, IP6K2, AC117394.2, NDUFB6, THUMPD1, LINC01271, COQ7-DT, IRAK4, DEPTOR, CIB2,
AC091271.1, ENSG00000280186, ENSG00000258101, TYSND1, MYH14, TM9SF4, USP43, ANKMY2, LINC02366, SF3A3, RPS7, GCHFR, TFCP2, USP10, RN7SKP192, CS, CFAP20, CPEB4, TAF1D, CDC50A, LINC02985, AMN1, RPS8P8, PABPN1, ENSG00000277782,
FBXW5, GTPBP2, MYOF, FAM156A, LINC02026, P4HTM, MBNL1, ENSG00000259867, PNKD, AP005137.2, TNRC6B, CLHC1, NUCKS1, CPLANE1, SNAPC3, MFSD6, ENSG00000223398, HUWE1, ANKRD13C-DT, SESN1, VIM, ECT2, MOSPD2, EXO5, LONRF1,
POLR3E, MYG1, RASGRF1, MADCAM1, ARL14EPL, ABHD14A-ACY1, PLK1, COA7, ENSG00000266959, STARD10, SNORA24, PLSCR2, CLDN12, EPG5, CYGB, LOC613206, WHRN, AL392086.1, B4GAT1-DT, TCF25, IBA57-DT, MIR548AL, FBXL5, ROMO1, RBBP8,
MIR1289-1, SNX33, MYL6B, LOC124900637, SNRPA1, DPH5-DT, BCL2L2-PABPN1, SETMAR, BCL6, NDUFA12, CFDP1, GDF15, PSPH, MIR22HG, COL6A4P1, CLP1, SYT17, ZNF394, ADARB1, MIR583, ZNF213-AS1, LRRC37B, UPRT, RBIS, CSNK2A1,
CFL1P1, LZTS2, MIR4999, ENSG00000267110, ENSG00000255073, SECISBP2L, RPL19, ENSG00000281808, DDX42, HOXA9, RBM47, HECW1, TSKU-AS1, GTF2A1, H2BC3, CA1, GNA15-DT, ZNF286A, SPTBN4, POLR2L, RNU6-92P, DAZAP2, KDM8, HCG9, HARS2,
ZNF652-AS1, DYSF, GIHCG, NUSAP1, ANO8, MAPKAPK5-AS1, CEP55, TUBGCP3, AGBL5, BFSP1, AL121944.1, AKNAD1, ZFP64, ENSG00000275038, ATAD1, ICE1, ZNF337, MBD6, NUMA1, KIAA0586, ARRB2, HDAC7, MAPDA, MORN4, PIN4
